Nomascus leucogenys: curated Gene Ontology annotations (part 2 of 4)
Source: UniProt-GOA
Evidence codes: ISS sequence or structural similarity

negative regulation of DNA-templated transcription (biological process, GO:0045892)
- CAPN3 (Calpain-3): involved in, ISS
- TGFB1: involved in, ISS
- Q15JD7 (Protein PML): involved in, ISS
- PPM1F (Protein phosphatase 1F): involved in, ISS
- BMP2: involved in, ISS

negative regulation of T cell migration (biological process, GO:2000405)
- APOD: involved in, ISS

negative regulation of TOR signaling (biological process, GO:0032007)
- FNIP1: involved in, ISS

negative regulation of activation-induced cell death of T cells (biological process, GO:0070236)
- FADD: involved in, ISS

negative regulation of activin receptor signaling pathway (biological process, GO:0032926)
- G1REP3: involved in, ISS

negative regulation of adenylate cyclase-activating G protein-coupled receptor signaling pathway (biological process, GO:0106072)
- PDE2A: involved in, ISS

negative regulation of angiogenesis (biological process, GO:0016525)
- Q15JD7: involved in, ISS
- STAT1: involved in, ISS
- PTPRM: involved in, ISS

negative regulation of apoptotic process (biological process, GO:0043066)
- AHI1: involved in, ISS
- VEGFA: involved in, ISS
- CAPN3: involved in, ISS
- MED1: involved in, ISS
- HPN: involved in, ISS

negative regulation of blood vessel endothelial cell migration (biological process, GO:0043537)
- TGFB1: involved in, ISS

negative regulation of branching involved in ureteric bud morphogenesis (biological process, GO:0090191)
- TACSTD2 (Tumor-associated calcium signal transducer 2): involved in, ISS

negative regulation of canonical NF-kappaB signal transduction (biological process, GO:0043124)
- STAT1: involved in, ISS

negative regulation of canonical Wnt signaling pathway (biological process, GO:0090090)
- PTPRO: involved in, ISS

negative regulation of cardiac muscle cell differentiation (biological process, GO:2000726)
- BMP2: involved in, ISS

negative regulation of cell cycle (biological process, GO:0045786)
- TGFB1: involved in, ISS
- BMP2: involved in, ISS

negative regulation of cell growth (biological process, GO:0030308)
- TGFB1: involved in, ISS
- Q15JD7: involved in, ISS
- HYAL2: involved in, ISS
- HYAL1: involved in, ISS
- TGFB2: involved in, ISS

negative regulation of cell migration (biological process, GO:0030336)
- DPEP1: involved in, ISS
- G1REP3: involved in, ISS
- DPYSL3: involved in, ISS

negative regulation of cell motility (biological process, GO:2000146)
- TACSTD2: involved in, ISS

negative regulation of cell population proliferation (biological process, GO:0008285)
- TGFB1: involved in, ISS
- TGFB3: involved in, ISS
- G1REP3: involved in, ISS
- TGFB2: involved in, ISS
- BMP2: involved in, ISS
- GPLD1: involved in, ISS
- TES (Testin): involved in, ISS

negative regulation of cell-cell adhesion mediated by cadherin (biological process, GO:2000048)
- TGFB1: involved in, ISS

negative regulation of cell-substrate adhesion (biological process, GO:0010812)
- SPOCK1: involved in, ISS

negative regulation of chondrocyte proliferation (biological process, GO:1902731)
- BMPR1B: involved in, ISS

negative regulation of cytokine production involved in inflammatory response (biological process, GO:1900016)
- APOD: involved in, ISS

negative regulation of endothelial cell apoptotic process (biological process, GO:2000352)
- RAMP2: involved in, ISS

negative regulation of endothelial cell migration (biological process, GO:0010596)
- PTPRM: involved in, ISS

negative regulation of endothelial cell proliferation (biological process, GO:0001937)
- STAT1: involved in, ISS
- PTPRM: involved in, ISS

negative regulation of eosinophil extravasation (biological process, GO:2000420)
- PTGER4: involved in, ISS

negative regulation of epithelial cell migration (biological process, GO:0010633)
- TACSTD2: involved in, ISS

negative regulation of epithelial cell proliferation (biological process, GO:0050680)
- TGFB1: involved in, ISS
- HPN: involved in, ISS
- TGFB2: involved in, ISS

negative regulation of epithelial to mesenchymal transition (biological process, GO:0010719)
- HPN: involved in, ISS

negative regulation of fat cell differentiation (biological process, GO:0045599)
- TGFB1: involved in, ISS

negative regulation of fibroblast migration (biological process, GO:0010764)
- HYAL2: involved in, ISS

negative regulation of focal adhesion assembly (biological process, GO:0051895)
- APOD: involved in, ISS

negative regulation of gene expression (biological process, GO:0010629)
- TGFB1: involved in, ISS
- G1RVM1: involved in, ISS
- CD34: involved in, ISS
- HMGB2: involved in, ISS

negative regulation of glomerular filtration (biological process, GO:0003105)
- F2R: involved in, ISS

negative regulation of hyaluronan biosynthetic process (biological process, GO:1900126)
- TGFB1: involved in, ISS

negative regulation of inflammatory response (biological process, GO:0050728)
- G1R9T9: involved in, ISS
- PTGER4: involved in, ISS
- PTGIS: involved in, ISS

negative regulation of innate immune response (biological process, GO:0045824)
- G1R9T9: involved in, ISS

negative regulation of integrin activation (biological process, GO:0033624)
- PTGER4: involved in, ISS

negative regulation of interleukin-2 production (biological process, GO:0032703)
- CD34: involved in, ISS

negative regulation of keratinocyte proliferation (biological process, GO:0010839)
- MED1: involved in, ISS

negative regulation of lipoprotein lipid oxidation (biological process, GO:0060588)
- APOD: involved in, ISS

negative regulation of macrophage cytokine production (biological process, GO:0010936)
- TGFB1: involved in, ISS
- TGFB3: involved in, ISS
- TGFB2: involved in, ISS

negative regulation of metanephric nephron tubule epithelial cell differentiation (biological process, GO:0072308)
- STAT1: involved in, ISS

negative regulation of microtubule depolymerization (biological process, GO:0007026)
- GAS2L2: involved in, ISS

negative regulation of monocyte chemotactic protein-1 production (biological process, GO:0071638)
- APOD: involved in, ISS

negative regulation of myoblast differentiation (biological process, GO:0045662)
- TGFB1: involved in, ISS

negative regulation of myoblast proliferation (biological process, GO:2000818)
- MSTN (Growth/differentiation factor 8): involved in, ISS

negative regulation of neuron apoptotic process (biological process, GO:0043524)
- F2R: involved in, ISS
- G1R9T9: involved in, ISS
- PPARGC1A: involved in, ISS

negative regulation of neuron differentiation (biological process, GO:0045665)
- MED1: involved in, ISS

negative regulation of neuron projection development (biological process, GO:0010977)
- SPOCK1: involved in, ISS
- DPYSL3: involved in, ISS

negative regulation of nitric oxide biosynthetic process (biological process, GO:0045019)
- PTGIS: involved in, ISS

negative regulation of osteoclast differentiation (biological process, GO:0045671)
- G1RVM1: involved in, ISS

negative regulation of oxidative stress-induced intrinsic apoptotic signaling pathway (biological process, GO:1902176)
- PPIA: involved in, ISS

negative regulation of phosphatidylinositol 3-kinase/protein kinase B signal transduction (biological process, GO:0051898)
- HYAL2: involved in, ISS
- G1REP3: involved in, ISS

negative regulation of platelet-derived growth factor receptor signaling pathway (biological process, GO:0010642)
- APOD: involved in, ISS

negative regulation of protein K48-linked ubiquitination (biological process, GO:0061944)
- PPIA: involved in, ISS

negative regulation of protein import into nucleus (biological process, GO:0042308)
- APOD: involved in, ISS

negative regulation of protein kinase activity (biological process, GO:0006469)
- PPIA: involved in, ISS

negative regulation of protein phosphorylation (biological process, GO:0001933)
- PPIA: involved in, ISS

negative regulation of protein sumoylation (biological process, GO:0033234)
- CAPN3: involved in, ISS

negative regulation of renin secretion into blood stream (biological process, GO:1900134)
- F2R: involved in, ISS

negative regulation of retinoic acid biosynthetic process (biological process, GO:1900053)
- LOC100604844: involved in, ISS

negative regulation of ruffle assembly (biological process, GO:1900028)
- TACSTD2: involved in, ISS

negative regulation of satellite cell differentiation (biological process, GO:1902725)
- MSTN: involved in, ISS

negative regulation of skeletal muscle satellite cell proliferation (biological process, GO:1902723)
- MSTN: involved in, ISS

negative regulation of skeletal muscle tissue development (biological process, GO:0048642)
- TGFB1: involved in, ISS

negative regulation of smooth muscle cell proliferation (biological process, GO:0048662)
- APOD: involved in, ISS

negative regulation of smooth muscle cell-matrix adhesion (biological process, GO:2000098)
- APOD: involved in, ISS

negative regulation of stress fiber assembly (biological process, GO:0051497)
- TACSTD2: involved in, ISS

negative regulation of stress-activated MAPK cascade (biological process, GO:0032873)
- PPIA: involved in, ISS

negative regulation of substrate adhesion-dependent cell spreading (biological process, GO:1900025)
- TACSTD2: involved in, ISS

negative regulation of synapse maturation (biological process, GO:2000297)
- ARHGEF15 (DH domain-containing protein): involved in, ISS

negative regulation of toll-like receptor signaling pathway (biological process, GO:0034122)
- G1R9T9: involved in, ISS

negative regulation of transcription by RNA polymerase II (biological process, GO:0000122)
- PDE2A: involved in, ISS
- MED1: involved in, ISS
- FNIP2: involved in, ISS
- FNIP1: involved in, ISS
- BMP2: acts upstream of, ISS

negative regulation of transforming growth factor beta3 production (biological process, GO:0032913)
- LOC100600828: involved in, ISS

negative regulation of triglyceride catabolic process (biological process, GO:0010897)
- GPLD1: involved in, ISS

negative regulation of vascular permeability (biological process, GO:0043116)
- RAMP2: involved in, ISS
- PDE2A: involved in, ISS

neurogenesis (biological process, GO:0022008)
- SPOCK1: involved in, ISS

neuron cellular homeostasis (biological process, GO:0070050)
- G1R9T9: involved in, ISS

neuron migration (biological process, GO:0001764)
- SPOCK1: involved in, ISS

neuron projection development (biological process, GO:0031175)
- PTPRM: involved in, ISS

neuropeptide catabolic process (biological process, GO:0010813)
- CTSH: involved in, ISS

neutrophil activation (biological process, GO:0042119)
- CAMP (Cathelicidin antimicrobial peptide): involved in, ISS

neutrophil chemotaxis (biological process, GO:0030593)
- G1RVM1: involved in, ISS
- PPIA: involved in, ISS

nuclear receptor-mediated steroid hormone signaling pathway (biological process, GO:0030518)
- MED1: involved in, ISS

nucleosome assembly (biological process, GO:0006334)
- HMGB1: involved in, ISS

ossification (biological process, GO:0001503)
- GPLD1: involved in, ISS

osteoblast differentiation (biological process, GO:0001649)
- G1RVM1: involved in, ISS
- BMP2: involved in, ISS

osteoclast development (biological process, GO:0036035)
- ATP6AP1: involved in, ISS

ovulation cycle (biological process, GO:0042698)
- G1R9T9: involved in, ISS

oxidative stress-induced premature senescence (biological process, GO:0090403)
- PLA2R1 (Secretory phospholipase A2 receptor): involved in, ISS

paracrine signaling (biological process, GO:0038001)
- CD34: involved in, ISS

peptide metabolic process (biological process, GO:0006518)
- MME: involved in, ISS

peripheral nervous system axon regeneration (biological process, GO:0014012)
- APOD: involved in, ISS

phagocytosis, engulfment (biological process, GO:0006911)
- AIF1: involved in, ISS
- GSN: involved in, ISS (has input collagen type I trimer)

phosphate-containing compound metabolic process (biological process, GO:0006796)
- TGFB1: involved in, ISS

phosphatidylinositol biosynthetic process (biological process, GO:0006661)
- CDS1: involved in, ISS

phospholipase C-activating G protein-coupled receptor signaling pathway (biological process, GO:0007200)
- F2R: involved in, ISS
- VEGFA: involved in, ISS

photoreceptor cell outer segment organization (biological process, GO:0035845)
- AHI1: involved in, ISS

pilomotor reflex (biological process, GO:0097195)
- HPN: involved in, ISS

platelet activation (biological process, GO:0030168)
- G1R9T9: involved in, ISS
- PPIA: involved in, ISS

platelet aggregation (biological process, GO:0070527)
- G1R9T9: involved in, ISS
- PPIA: involved in, ISS

podocyte development (biological process, GO:0072015)
- G1REP3: involved in, ISS

podocyte differentiation (biological process, GO:0072112)
- PTPRO: involved in, ISS
- LOC100600828: involved in, ISS

positive chemotaxis (biological process, GO:0050918)
- MET (Hepatocyte growth factor receptor): involved in, ISS

positive regulation of ATP-dependent activity (biological process, GO:0032781)
- TNNT2: involved in, ISS

positive regulation of B cell apoptotic process (biological process, GO:0002904)
- FNIP1: involved in, ISS

positive regulation of CD8-positive, alpha-beta cytotoxic T cell extravasation (biological process, GO:2000454)
- FADD: involved in, ISS

positive regulation of DNA damage response, signal transduction by p53 class mediator (biological process, GO:0043517)
- PLA2R1: involved in, ISS

positive regulation of DNA-templated transcription (biological process, GO:0045893)
- TGFBR1: involved in, ISS
- CAPN3: involved in, ISS
- TGFB3: involved in, ISS
- PPARGC1A: involved in, ISS
- STAT1: involved in, ISS

positive regulation of ERK1 and ERK2 cascade (biological process, GO:0070374)
- F2R: involved in, ISS
- F2RL1: involved in, ISS
- G1RVM1: involved in, ISS
- CHI3L1: involved in, ISS

positive regulation of G1/S transition of mitotic cell cycle (biological process, GO:1900087)
- AIF1: involved in, ISS

positive regulation of MAPK cascade (biological process, GO:0043410)
- F2R: involved in, ISS
- VEGFA: involved in, ISS
- TRIM5: involved in, ISS
- PPIA: involved in, ISS

positive regulation of Rho protein signal transduction (biological process, GO:0035025)
- F2R: involved in, ISS
- F2RL1: involved in, ISS

positive regulation of SMAD protein signal transduction (biological process, GO:0060391)
- TGFB1: involved in, ISS
- TGFB2: involved in, ISS
- BMP2: involved in, ISS

positive regulation of T cell mediated cytotoxicity (biological process, GO:0001916)
- FADD: involved in, ISS

positive regulation of T cell migration (biological process, GO:2000406)
- AIF1: involved in, ISS

positive regulation of T cell proliferation (biological process, GO:0042102)
- AIF1: involved in, ISS

positive regulation of TOR signaling (biological process, GO:0032008)
- F3: involved in, ISS

positive regulation of TORC1 signaling (biological process, GO:1904263)
- FNIP2: involved in, ISS

positive regulation of activated T cell proliferation (biological process, GO:0042104)
- FADD: involved in, ISS
- LOC100600828: involved in, ISS

positive regulation of adaptive immune response (biological process, GO:0002821)
- FADD: involved in, ISS

positive regulation of angiogenesis (biological process, GO:0045766)
- VEGFA: involved in, ISS
- RAMP2: involved in, ISS
- F3: involved in, ISS
- CD34: involved in, ISS
- HYAL1: involved in, ISS
- CHI3L1: involved in, ISS
- PTGIS: involved in, ISS

positive regulation of apoptotic process (biological process, GO:0043065)
- BMP2: involved in, ISS
- STAT1: acts upstream of or within positive effect, ISS
- GPLD1: involved in, ISS

positive regulation of arachidonate secretion (biological process, GO:0090238)
- PLA2R1: involved in, ISS

positive regulation of blood coagulation (biological process, GO:0030194)
- F2R: involved in, ISS

positive regulation of blood vessel endothelial cell migration (biological process, GO:0043536)
- VEGFA: involved in, ISS
- TGFB1: involved in, ISS

positive regulation of bone mineralization (biological process, GO:0030501)
- BMP2: involved in, ISS

positive regulation of bone mineralization involved in bone maturation (biological process, GO:1900159)
- BMP2: involved in, ISS

positive regulation of calcium ion transport (biological process, GO:0051928)
- F2R: involved in, ISS
- G1RVM1: involved in, ISS

positive regulation of calcium-mediated signaling (biological process, GO:0050850)
- G1RVM1: involved in, ISS

positive regulation of canonical NF-kappaB signal transduction (biological process, GO:0043123)
- TRIM5: involved in, ISS

positive regulation of cardioblast differentiation (biological process, GO:0051891)
- TGFB2: involved in, ISS

positive regulation of cartilage development (biological process, GO:0061036)
- BMPR1B: involved in, ISS
- BMPR2: involved in, ISS
- BMP2: involved in, ISS

positive regulation of cell adhesion (biological process, GO:0045785)
- TFE3 (BHLH domain-containing protein): involved in, ISS
- VEGFA: involved in, ISS
- HYAL1: involved in, ISS

positive regulation of cell adhesion mediated by integrin (biological process, GO:0033630)
- TGFB2: involved in, ISS

positive regulation of cell growth (biological process, GO:0030307)
- HYAL1: involved in, ISS
- HPN: involved in, ISS

positive regulation of cell migration (biological process, GO:0030335)
- F2R: involved in, ISS
- F2RL1: involved in, ISS
- TGFB1: involved in, ISS
- G1RVM1: involved in, ISS
- CTSH: involved in, ISS

positive regulation of cell migration involved in sprouting angiogenesis (biological process, GO:0090050)
- VEGFA: involved in, ISS

positive regulation of cell population proliferation (biological process, GO:0008284)
- F2R: involved in, ISS
- VEGFA: involved in, ISS
- TGFB1: involved in, ISS
- TGFB3: involved in, ISS
- LOC100604844: involved in, ISS
- TGFB2: involved in, ISS
- STAT1: involved in, ISS

positive regulation of cell proliferation by VEGF-activated platelet derived growth factor receptor signaling pathway (biological process, GO:0038091)
- VEGFA: involved in, ISS

positive regulation of chemokine production (biological process, GO:0032722)
- F2RL1: involved in, ISS

positive regulation of chemotaxis (biological process, GO:0050921)
- F2RL1: involved in, ISS
- TGFB1: involved in, ISS

positive regulation of collagen biosynthetic process (biological process, GO:0032967)
- TGFB1: involved in, ISS
- TGFB3: involved in, ISS

positive regulation of cytokine production (biological process, GO:0001819)
- PLA2R1: involved in, ISS

positive regulation of cytokinesis (biological process, GO:0032467)
- PKP4: involved in, ISS

positive regulation of cytosolic calcium ion concentration (biological process, GO:0007204)
- F2R: involved in, ISS
- F2RL1: involved in, ISS
- LOC100600828: involved in, ISS

positive regulation of endothelial cell apoptotic process (biological process, GO:2000353)
- F3: involved in, ISS
- LOC100604844: involved in, ISS

positive regulation of endothelial cell chemotaxis (biological process, GO:2001028)
- MET: involved in, ISS

positive regulation of endothelial cell migration (biological process, GO:0010595)
- VEGFA: involved in, ISS
- GPLD1: involved in, ISS

positive regulation of endothelial cell proliferation (biological process, GO:0001938)
- TGFBR1: involved in, ISS
- VEGFA: involved in, ISS
- F3: involved in, ISS

positive regulation of epidermal growth factor receptor signaling pathway (biological process, GO:0045742)
- TGFB1: acts upstream of, ISS

positive regulation of epithelial cell migration (biological process, GO:0010634)
- TGFB2: involved in, ISS
- CTSH: involved in, ISS

positive regulation of epithelial to mesenchymal transition (biological process, GO:0010718)
- TGFB1: involved in, ISS
- TGFB3: involved in, ISS
- TGFB2: involved in, ISS

positive regulation of execution phase of apoptosis (biological process, GO:1900119)
- PTGIS: involved in, ISS

positive regulation of fibroblast migration (biological process, GO:0010763)
- TGFB1: involved in, ISS

positive regulation of filopodium assembly (biological process, GO:0051491)
- DPYSL3: involved in, ISS

positive regulation of gene expression (biological process, GO:0010628)
- TGFBR1: involved in, ISS
- RAMP2: involved in, ISS
- G1RVM1: involved in, ISS
- MED1: involved in, ISS
- ACTA2: involved in, ISS (has input UniProtKB:E1C3A6)
- ACTC1: involved in, ISS (has input UniProtKB:E1C3A6)
- HPN: involved in, ISS
- ACTG2: involved in, ISS (has input UniProtKB:E1C3A6)
- CTSH: involved in, ISS
- HMGB2: involved in, ISS

positive regulation of glucose metabolic process (biological process, GO:0010907)
- GPLD1: involved in, ISS

positive regulation of granulocyte colony-stimulating factor production (biological process, GO:0071657)
- CD34: involved in, ISS

positive regulation of growth hormone receptor signaling pathway (biological process, GO:0060399)
- MBD5: involved in, ISS

positive regulation of heart contraction (biological process, GO:0045823)
- TGFB2: involved in, ISS

positive regulation of hepatocyte proliferation (biological process, GO:2000347)
- HPN: involved in, ISS

positive regulation of high-density lipoprotein particle clearance (biological process, GO:0010983)
- GPLD1: involved in, ISS

positive regulation of hyaluranon cable assembly (biological process, GO:1900106)
- HYAL1: involved in, ISS

positive regulation of inflammatory response (biological process, GO:0050729)
- G1RVM1: involved in, ISS
- HYAL2: involved in, ISS

positive regulation of insulin secretion involved in cellular response to glucose stimulus (biological process, GO:0035774)
- GPLD1: involved in, ISS

positive regulation of integrin biosynthetic process (biological process, GO:0045726)
- TGFB2: acts upstream of, ISS

positive regulation of interleukin-1 beta production (biological process, GO:0032731)
- G1RVM1: involved in, ISS

positive regulation of interleukin-17 production (biological process, GO:0032740)
- TGFB1: involved in, ISS

positive regulation of interleukin-6 production (biological process, GO:0032755)
- HYAL2: involved in, ISS

positive regulation of interleukin-8 production (biological process, GO:0032757)
- HYAL2: involved in, ISS
- CHI3L1: involved in, ISS

positive regulation of intracellular transport (biological process, GO:0032388)
- MLC1: involved in, ISS

positive regulation of isotype switching to IgA isotypes (biological process, GO:0048298)
- TGFB1: involved in, ISS

positive regulation of keratinocyte differentiation (biological process, GO:0045618)
- MED1: involved in, ISS

positive regulation of monocyte chemotaxis (biological process, GO:0090026)
- AIF1: involved in, ISS

positive regulation of natural killer cell chemotaxis (biological process, GO:2000503)
- G1RVM1: involved in, ISS

positive regulation of nephron tubule epithelial cell differentiation (biological process, GO:2000768)
- LOC100600828: involved in, ISS

positive regulation of neuron apoptotic process (biological process, GO:0043525)
- G1RVM1: involved in, ISS
- TGFB2: involved in, ISS

positive regulation of neuron projection development (biological process, GO:0010976)
- DPYSL3: involved in, ISS

positive regulation of odontogenesis (biological process, GO:0042482)
- CD34: involved in, ISS

positive regulation of ossification (biological process, GO:0045778)
- BMP2: involved in, ISS

positive regulation of peroxisome proliferator activated receptor signaling pathway (biological process, GO:0035360)
- PTGIS: involved in, ISS

positive regulation of phosphatase activity (biological process, GO:0010922)
- BMP2: involved in, ISS

positive regulation of phosphatidylinositol 3-kinase/protein kinase B signal transduction (biological process, GO:0051897)
- F2R: involved in, ISS
- G1R9T9: involved in, ISS
- F2RL1: involved in, ISS
- LOC100604844: involved in, ISS (happens during cellular response to prostaglandin D stimulus)
- TGFB2: involved in, ISS
- CHI3L1: involved in, ISS

positive regulation of plasminogen activation (biological process, GO:0010756)
- HPN: involved in, ISS
- CLEC3B: involved in, ISS

positive regulation of platelet-derived growth factor receptor signaling pathway (biological process, GO:0010641)
- F3: involved in, ISS

positive regulation of positive chemotaxis (biological process, GO:0050927)
- VEGFA: involved in, ISS

positive regulation of protein import into nucleus (biological process, GO:0042307)
- TGFB1: involved in, ISS

positive regulation of protein metabolic process (biological process, GO:0051247)
- TGFB1: involved in, ISS

positive regulation of protein phosphorylation (biological process, GO:0001934)
- BMP2: involved in, ISS
- PPIA: involved in, ISS

positive regulation of protein processing in phagocytic vesicle (biological process, GO:1903923)
- GSN: involved in, ISS (has input collagen type I trimer)

positive regulation of protein secretion (biological process, GO:0050714)
- TGFB2: involved in, ISS
